Set: Angiomatous Meningioma
Species: Homo sapiens
Database: Harmonizome dataset DisGeNET Gene-Disease Associations
Link: https://www.disgenet.org/browser/0/1/0/C0334608
Set type: disease
Association: gene-disease associations curated from genetic association studies
Measurement: genetic association by data aggregation from genome-wide association and other genetic association studies

Genes (18):
- AKT1 (AKT serine/threonine kinase 1)
- ALAD (aminolevulinate dehydratase)
- BAP1 (BRCA1 associated deubiquitinase 1)
- CA9 (carbonic anhydrase 9)
- CST3 (cystatin C)
- CSTB (cystatin B)
- CTSL (cathepsin L)
- HES1 (hes family bHLH transcription factor 1)
- KDR (kinase insert domain receptor)
- MLLT10 (MLLT10 histone lysine methyltransferase DOT1L cofactor)
- NF2 (NF2, moesin-ezrin-radixin like (MERLIN) tumor suppressor)
- NRP1 (neuropilin 1)
- PGR (progesterone receptor)
- PTEN (phosphatase and tensin homolog)
- SMARCE1 (SWI/SNF related BAF chromatin remodeling complex subunit E1)
- SMO (smoothened, frizzled class receptor)
- UBE2D1 (ubiquitin conjugating enzyme E2 D1)
- VEGFA (vascular endothelial growth factor A)
